Organism: Macaca mulatta
Source: Gene Ontology annotations
Aspect: molecular function
Evidence codes: IBA biological aspect of ancestor; IEA electronic annotation

Genes annotated directly (3):
- OGA (O-GlcNAcase): enables, IBA
- HEXB: enables, IEA
- HEXD: enables, IBA; IEA

Further genes annotated to more specific terms (12):
A0A1D5RJU6, CEMIP, CEMIP2, GM2A, HEXA, HYAL1, HYAL2, HYAL3, HYAL4, NAGA, NAGLU, SPAM1

GO term: hexosaminidase activity
Catalysis of the cleavage of hexosamine or N-acetylhexosamine residues (e.g. N-acetylglucosamine) residues from gangliosides or other glycoside oligosaccharides.
Identifier: GO:0015929
Parent terms: is a hydrolase activity, hydrolyzing O-glycosyl compounds
Child terms with annotated genes: hyalurononglucosaminidase activity (8); alpha-N-acetylglucosaminidase activity (1); beta-N-acetylhexosaminidase activity (4); alpha-N-acetylgalactosaminidase activity (1); endogalactosaminidase activity (2)
